# triglyceride homeostasis

Organism: Homo sapiens
Source: Harmonizome dataset GO Biological Process Annotations 2025
Set type: biological process
Association: gene-biological process associations from curated gene annotations
Measurement: association by literature curation

Any process involved in the maintenance of an internal steady state of triglyceride within an organism or cell. (Gene Ontology, GO_0070328)

Genes (35):
ACSM2A, ANGPTL3, ANGPTL4, ANGPTL8, APOA1, APOA5, APOC2, APOC3, APOC4, APOE, C1QTNF3, CETP, DGAT2, FITM2, FUNDC2, GPIHBP1, HNF1A, IL18, LDAH, LIPC, LPL, MAP4K5, MLXIPL, MTLN, NR1H3,
NR1H4, OSBPL11, OSBPL8, PLA2G12B, PNPLA2, PNPLA8, RORA, SCARB1, SIRT1, XBP1

Link: http://amigo.geneontology.org/amigo/term/GO:0070328
